Structure: M5 neuron
Species: Caenorhabditis elegans
Database: Alliance of Genome Resources curated wild-type expression
Description: Neuron class of one pharyngeal motorneuron.
Identifier: WBbt:0004465
Parent terms: is a pharyngeal motor neuron; is a cholinergic neuron; part of terminal bulb

Genes expressed here (42):
- flp-1 (SQPNFLRF-amide): (Nematoda Life Stage, in situ reporter) PMID:15236235
- ceh-34 (Homeobox protein ceh-34): (L4 larva Ce, in situ reporter) PMID:32814896; (Nematoda Life Stage, in situ reporter) PMID:20713707
- xrn-2 (5'-3' exoribonuclease 2 homolog): (Nematoda Life Stage, in situ reporter) PMID:16122351
- ceh-48 (One cut domain family member): (L4 larva Ce, in situ reporter) PMID:32814896
- unc-9 (Innexin;Innexin unc-9): (Nematoda Life Stage, in situ reporter) PMID:19621339
- flp-13 (SPSAVPLIRF-amide): (Nematoda Life Stage, in situ reporter) PMID:17612406; (Nematoda Life Stage, in situ reporter) PMID:15236235; 1 more
- ceh-30 (Homeobox protein ceh-30): (L4 larva Ce, in situ reporter) PMID:32814896
- ntc-1 (Nematocin): (Nematoda Life Stage, in situ reporter) PMID:23112336; (Nematoda Life Stage, in situ reporter) PMID:23112335
- ceh-89 (Homeodomain-only protein): (L4 larva Ce, expression assay) PMID:32814896
- ceh-100 (Homeobox domain-containing protein): (L4 larva Ce, expression assay) PMID:32814896
- lim-7 (LIM/homeobox protein lim-7): (L4 larva Ce, in situ reporter) PMID:32814896
- ceh-58 (Homeobox domain-containing protein): (L4 larva Ce, expression assay) PMID:32814896
- ser-7 (G-protein coupled receptors family 1 profile domain-containing protein): (Nematoda Life Stage, in situ reporter) PMID:16204223
- lite-1 (High-energy light unresponsive protein 1): (Nematoda Life Stage, in situ reporter) PMID:25640076
- ceh-38 (Homeobox protein ceh-38;One cut domain family member): (L4 larva Ce, in situ reporter) PMID:32814896
- dbl-1 (Protein dbl-1): (Nematoda Life Stage, in situ reporter) PMID:9847238
- ceh-44 (Homeobox protein cut-like ceh-44): (L4 larva Ce, expression assay) PMID:32814896
- rig-6 (Contactin rig-6): (Nematoda Life Stage, in situ reporter) PMID:19341471
- zag-1 (Zinc finger E-box-binding homeobox protein zag-1): (L4 larva Ce, in situ reporter) PMID:32814896; (Nematoda Life Stage, in situ reporter) PMID:30291162
- ceh-74 (Homeobox domain-containing protein): (L4 larva Ce, in situ reporter) PMID:32814896
- vab-15 (Homeobox protein vab-15): (L4 larva Ce, in situ reporter) PMID:32814896; (Nematoda Life Stage, in situ reporter) PMID:17244357
- irx-1 (Putative iroquois-class homeodomain protein irx-1): (L4 larva Ce, in situ reporter) PMID:32814896
- dop-5 (G-protein coupled receptors family 1 profile domain-containing protein): (Nematoda Life Stage, in situ reporter) PMID:27984591
- gpa-2 (Guanine nucleotide-binding protein alpha-2 subunit): (Nematoda Life Stage, in situ reporter) PMID:9055081
- kal-1 (WAP-type 'four-disulfide core): (Nematoda Life Stage, in situ reporter) PMID:11493519; (Nematoda Life Stage, in situ reporter) PMID:11983919
- lin-41 (Protein lin-41): (Nematoda Life Stage, expression assay) PMID:35622497
- cho-1 (High-affinity choline transporter 1): (Nematoda Life Stage, in situ reporter) PMID:33378642; (Nematoda Life Stage, in situ reporter) PMID:26705699
- fax-1 (Nuclear hormone receptor family member fax-1): (Nematoda Life Stage, in situ reporter) PMID:10648229
- glr-8 (Ionotropic glutamate receptor L-glutamate and glycine-binding domain-containing protein): (Nematoda Life Stage, in situ reporter) PMID:33378642; (Nematoda Life Stage, in situ reporter) PMID:11222641
- ceh-21 (Homeobox protein ceh-21): (L4 larva Ce, in situ reporter) PMID:32814896
- ceh-88 (Homeobox domain-containing protein): (L4 larva Ce, in situ reporter) PMID:32814896
- gpla-1 (Bursicon): (Nematoda Life Stage, immunohistochemistry) PMID:19735483; (Nematoda Life Stage, in situ reporter) PMID:37409228; 1 more
- ceh-39 (Homeobox protein ceh-39): (L4 larva Ce, in situ reporter) PMID:32814896
- ddn-1 (Protein containing ALS2cr12 (ALS2CR12) signature): (Nematoda Life Stage, in situ reporter) PMID:29301909
- trh-1 (THR-like peptide hormone): (Nematoda Life Stage, in situ reporter) PMID:28461507
- unc-17 (Vesicular acetylcholine transporter unc-17): (Nematoda Life Stage, in situ reporter) PMID:26705699
- tbx-2 (T-box protein 2): (Nematoda Life Stage, immunohistochemistry) PMID:14750151
- ceh-82 (Homeobox domain-containing protein): (L4 larva Ce, in situ reporter) PMID:32814896
- flp-17 (FMRF-Like Peptide): (Nematoda Life Stage, in situ reporter) PMID:15236235
- ceh-41 (Homeobox domain-containing protein): (L4 larva Ce, in situ reporter) PMID:32814896
- exc-7 (RRM domain-containing protein): (newly molted young adult hermaphrodite Ce, expression assay) PMID:32550450
- unc-53 (Adapter protein unc-53;Calponin-homology (CH) domain-containing protein): (Nematoda Life Stage, in situ reporter) PMID:12091307
